Organism: Homo sapiens
Source: ChEA3 tissue library, endocrine glands
Content: genes co-expressed with the factor in samples of this tissue

Co-expressed genes (300):
DYNC2H1, RASA2, ZNF670-ZNF695, MAN1A2, ARID2, ATMIN, GLIPR1L2, CYB5R4, ARHGEF28, ARF1P2, ZZEF1, TPK1, TCF7L2, VWA2, RP11-797H7.1, HERPUD2, CYP51A1P1, DAOA, MTHFD2P2, COX4I1P2, FAM47B, HSPB2-C11orf52, SLC6A4, TCERG1, HHIPL1,
SLC7A10, UBE2F-SCLY, PHACTR3, HSPB2, SPATA2L, RP11-111F16.2, EEF1GP7, NDNF, EEF1GP3, H3P36, GAPDHP62, CEP78, RPS27P29, ST13P15, SPATA31C1, BLTP3B, KIRREL3, CUL9, RP11-613F7.1, UGGT2, RPS12P26, RP4-803A2.1, B3GALNT2, RP11-57C19.2, CYP2R1,
RAPGEF6, MDGA1, ELF2, RP1-228H13.1, ALOX15, IRGM, GNL3L, SPNS2, SH2D3C, MTCO2P2, TIMM10B, DCAF16, KCNV1, FSD1L, GOLGA6L1, TOGARAM1, PGM2L1, DENND2A, RP11-9D8.1, FOLH1, ZBP1, TPH2, CCT8P1, RP3-403A15.5, EIF4EBP2,
MTCL1, REV3L, ZNF366, SYT16, STX5, LDHAL6A, TMPRSS7, ITK, DENND6A, SSH2, AGTPBP1, ZNF180, FER1L6, TOPORS, SLC30A3, USP24, GNE, SNCAIP, ZFP14, TP53INP2, CCDC196, C9orf72, AC092933.4, ZNF879, HSPE1P10,
AL354822.1, CMPK2, PDE6A, ABCB7, CFAP20DC, APOF, LRP3, SPG11, TPRG1, RP4-701O16.5, MDM4, RPS4XP17, DAPK1, TACC1, SLC9A7, TMC7, CA6, RAB37, VTI1A, KDM2B, BAIAP2L1, MOK, IRF4, LTO1, PAOX,
SIDT1, ANAPC13, MTND5P9, ATL3, USP9X, CADPS, RHBDD1, MAS1, DNAH7, POLR2J4, TUSC3, KRR1, RAB42, TMEM212, DYNC1I2, TPGS1, ZDHHC15, PAK3, RP11-294O2.1, EVC, SLC45A3, CMSS1, PHLPP2, REEP6, RP11-7D5.2,
PREX2, KDM4A, WDR47, TAF3, MTND2P16, CDK19, SLC2A3, SNX19, CEP350, ATAD2B, ANKRD29, RABAC1, DNAJC18, LYRM9, KDM6A, ADGRF2P, NAGPA, RC3H1, SMIM11, SCAF8, MLKL, SMG1, KPNA5, BIRC6, GCNT2,
JTB, PCNX4, PAQR7, CTF1, MDN1, SCN3B, JMJD1C, REEP2, QNG1, RPL21P8, USP34, ZNF551, IGHVII-44-3, PLS1, METTL22, MED13L, TAOK3, HIVEP1, SIRPB2, REL, TUT4, NBPF3, BBIP1, RP11-544A12.5, SHISAL2A,
PODNL1, JHY, ZNF114, ANKEF1, ZC3H11A, STK3, FER, FRK, ZNF460, VPS13B, PPFIBP1, RNF169, TET2, KIDINS220, GCFC2, SDR42E1, CRCP, NCOA6, WDFY3, CCDC144BP, RCSD1, KHNYN, EXOSC2, ZNF615, EMSY,
PPP1R13L, FAT4, ERBIN, REXO1L1P, KLHL33, SOCS7, NCOR1, PIWIL2, NF1, ZNF532, RP11-381O7.3, HECTD1, CDH9, RANBP2, TEP1, VCPIP1, TRAPPC10, TYW5, ATM, RPL23AP74, SPP2, ZNF782, PRR14L, CCSER2, PIK3R3,
RAD51D, RGPD8, DNAJC13, TFPI, FLCN, SON, NUP42, ARID1B, PITPNM3, QSER1, GTPBP3, WNT9B, SPAG9, KIAA1614, PLEKHH2, DENND4C, METTL16, NRN1L, LPP, POU6F1, PUS7, FRMD4A, KCNB1, STK4, NPC1L1,
DNM2, RELL1, SPTSSA, ATXN1, RABGAP1, OMG, ABCB9, PPIL6, EPB41L4A, SETX, LRRTM1, CTC-543D15.1, HERC1, C6orf141, KDM4C, SSPOP, LLPH, KCNA7, DMXL1, NPAT, SYNRG, UBR3, NOPCHAP1, ALMS1, MON2

Transcription factor: ZFX (zinc finger protein X-linked)
